Organism: Homo sapiens
Source: Enrichr library Reactome 2022
Set type: genes taking part in a curated pathway
Resource: https://reactome.org/download-data

Genes (21):
VAV3, TPMT, GMPS, NUDT15, GUK1, GSTA2, VAV1, SLC28A3, SLC28A2, SLC29A2, GSTA1, RNASE1, SLC29A1, ABCC4, ABCC5, VAV2, XDH, NME2, HPRT1, IMPDH2, GSTM1

Gene list: Azathioprine ADME R-HSA-9748787
